Organism: Homo sapiens
Source: Enrichr library PFOCR Pathways 2023
Set type: genes read from a pathway figure of a published paper
Resource: https://pfocr.wikipathways.org/

Genes (27):
- ACTN4 (actinin alpha 4)
- ANXA2 (annexin A2)
- ANXA5 (annexin A5)
- CD36 (CD36 molecule (CD36 blood group))
- CD59 (CD59 molecule (CD59 blood group))
- CD59B
- CD9 (CD9 molecule)
- EGFR (epidermal growth factor receptor)
- EHD2 (EH domain containing 2)
- FAP (fibroblast activation protein alpha)
- FLNA (filamin A)
- FLNB (filamin B)
- GSN (gelsolin)
- HSPB1 (heat shock protein family B (small) member 1)
- ITGAV (integrin subunit alpha V)
- ITGB3 (integrin subunit beta 3)
- MYH9 (myosin heavy chain 9)
- MYL12A (myosin light chain 12A)
- MYL12B (myosin light chain 12B)
- MYOF (myoferlin)
- P2RX4 (purinergic receptor P2X 4)
- PDGFRB (platelet derived growth factor receptor beta)
- PKM (pyruvate kinase M1/2)
- PRCP (prolylcarboxypeptidase)
- S100A8 (S100 calcium binding protein A8)
- SERPINE2 (serpin family E member 2)
- VCL (vinculin)

Set: PMC6875034 F6
Study: PMC6875034
